# abnormal regulation of growth rate

Organism: Xenopus tropicalis
Source: Xenbase phenotype annotations

Abnormal regulation of growth rate.

Genes whose perturbation gives this phenotype (2):
- thra (thyroid hormone receptor alpha): TALEN PMID:29126198
- thrb (thyroid hormone receptor, beta): TALEN PMID:29126198

Identifier: XPO:0131729
